Organism: Mus musculus
Source: Mouse Genome Informatics, Mammalian Phenotype annotations of single-gene genotypes

Genes whose perturbation gives this phenotype (4):
- Map2k6 (mitogen-activated protein kinase kinase 6): Map2k6<tm1Flv>/Map2k6<tm1Flv> PMID:12151339
- Casp9 (caspase 9): Casp9<tm1Flv>/Casp9<tm1Flv> PMID:9708735; Casp9<tm1Mak>/Casp9<tm1Mak> PMID:9708736
- Trp53 (transformation related protein 53): Trp53<tm1Xu>/Trp53<tm1Xu> PMID:12909629
- Nr3c1 (nuclear receptor subfamily 3, group C, member 1): Nr3c1<tm1Ljm>/Nr3c1<tm1Ljm> PMID:12165507

Further genes annotated to more specific terms (41):
Stub1 Pole3 Braf Lrrc8a Cops6 Ing1 Ets1 Stk38 Faim Tle4 Traf2 Usp4 Prkdc St14 Mirc14 Dnmt3b Cd247 Rnf8 Bcl2l11 Mdm2 Rap1gds1 Stat3 Perp Cdk6 Birc6
Il15ra Lcn2 Pnp Runx1 Dtx1 Rorc Klf13 Bcl11b Twsg1 Ripk1 Mdm4 Rps27l Trp73 Tmem109 Nhej1 Gt(ROSA)26Sor

Phenotype: abnormal thymocyte apoptosis
change in the timing or the number of immature T cells located in the thymus that are undergoing programmed cell death
Identifier: MP:0009258
Parent terms: is a abnormal thymus physiology; is a abnormal T cell apoptosis
Child terms with annotated genes: increased thymocyte apoptosis (27); decreased thymocyte apoptosis (16)
